Organism: Drosophila melanogaster
Source: FlyBase gene groups

Members (2):
- Ect3 (Ectoderm-expressed 3)
- Gal (beta galactosidase)

Gene group: Beta-galactosidases (GH35)
Identifier: FBgg0000860
Parent terms: subgroup of O-glycosyl hydrolases (OGH)
